Organism: Arabidopsis thaliana
Source: Gene Ontology annotations
Aspect: biological process
Evidence codes: IBA biological aspect of ancestor; IEA electronic annotation; IMP mutant phenotype; TAS traceable author statement

Genes annotated directly (6):
- PI-4KBETA2: acts upstream of or within, TAS PMID:10026194 | involved in, IEA
- PIS2 (Putative CDP-diacylglycerol-inositol 3-phosphatidyltransferase 2): acts upstream of or within, TAS PMID:10809447 | involved in, IBA
- PGP1 (phosphatidylglycerolphosphate synthase 1): acts upstream of or within, IMP PMID:12068104
- PI-4KBETA1: acts upstream of or within, TAS PMID:10026194 | involved in, IEA
- AT2G01690 (ARM repeat superfamily protein): involved in, IEA; IBA
- PIS1: acts upstream of or within, TAS PMID:10809447 | involved in, IBA

GO term: phosphatidylinositol biosynthetic process
The chemical reactions and pathways resulting in the formation of phosphatidylinositol, any glycophospholipid in which the sn-glycerol 3-phosphate residue is esterified to the 1-hydroxyl group of 1D-myo-inositol.
Identifier: GO:0006661
Synonyms: phosphatidylinositol anabolism; phosphatidylinositol biosynthesis; phosphatidylinositol formation; phosphatidylinositol synthesis; phosphoinositide biosynthesis; phosphoinositide biosynthetic process
Parent terms: is a glycerophospholipid biosynthetic process; is a phosphatidylinositol metabolic process
